# ZNF138 (zinc finger protein 138)

Organism: Homo sapiens
Source: DoRothEA, low-confidence levels D and E
Confidence scale: A (highest, curated) to E (lowest, predicted from motifs or co-expression)

Confidence E, positive mode of regulation (407):
EXOC1, ICE2, CROT, ATF7IP, TMEM168, ZNF586, ARHGAP19, OCIAD1, SETDB2, ARFIP1, L2HGDH, STAMBPL1, LDAH, MRS2, CPEB3, ORC4, UNC119, PEX2, SLC38A9, NTPCR, KIAA0319L, SLC35E3, ENTPD5, CMC1, SDHAF3,
PFDN4, TFB1M, CEP43, RFC5, METTL15, ATAD2B, SMC6, MMS22L, NUP210, BRCA1, CASP6, CSTF3, NUDT12, TAMM41, SRD5A1, MTBP, CMTR2, THAP9, FIGNL1, ZNF678, RPGRIP1L, ASF1A, ZNF253, SMIM7, CCDC138,
ALG6, ZDHHC21, SMIM3, MED6, COG5, TBC1D7, FOCAD, STX17, TRIM45, ALG10, TMEM260, TASOR, FUNDC1, PIGF, GDPD1, COMMD10, PRMT7, ABRAXAS1, NUDT6, FPGT, CCDC15, PMPCB, ZNF624, FANCM, CCDC171,
LIG1, SCRN3, TRIM2, ZNF675, AGK, LIAS, RAD54B, PABPC1L, PRIMPOL, TMEM69, BTN3A3, CCDC90B, RAD9A, IMMP1L, THNSL1, MAD2L1, FBXO22, ZNF736, NBPF3, WDR5B, ZKSCAN7, ZNF816, ZNF839, ZNF788P, SLC35D4,
XRCC2, RASSF6, MTIF3, TRAIP, LANCL1, TIGD1, GLCCI1, SCAI, HEMK2, GOLGA6L9, KYAT1, HDHD2, GALT, ZNF280D, SHLD1, TMEM17, AASDH, MSH2, DMXL2, CCDC125, CATSPERE, GRTP1, SLC16A14, XPO1, MTAP,
DZIP3, FBXO15, CENPQ, MNS1, MPHOSPH9, ACAD10, QSER1, MTERF1, SLC10A7, TCAIM, ZNF680, ZNF85, FASTKD1, AP3M2, FAABTP, TFCP2, TMEM161B, CBR4, NSL1, TET2, FAM111A, CLNS1A, BET1, MCEE, OSGEPL1,
TRMT13, TMEM68, PMS2, METTL25, ZNF257, DNAJC17, LSM5, AFG1L, MRE11, PTCD2, SLX4IP, TRIP11, EEF1AKMT2, TEX9, SANBR, DENR, IKZF2, LRRC45, MRPS31, PPIL3, CPOX, CARNMT1, SCOC, CARF, VANGL2,
CDIN1, CDK6, ZNF518A, GP6, SKP2, NMRK1, ZMYM1, CEP44, UBA5, TMEM106B, CDCA7, ZC3H8, LNPK, SMIM8, TMEM65, RAD51D, BUB3, TIA1, ARMC10, CETN3, SUDS3, SMYD2, GET1, GSTCD, NSUN6,
ZFP62, ERLIN2, CCDC34, GATM, MSH3, SH3YL1, ZNF572, ERCC8, MAN1B1, ZNF44, C20orf96, PCYOX1L, MOSPD1, FUT8, CEP57L1, IFT74, SNAPC3, NDUFAF6, C5orf34, AP4B1, C1QTNF1, ZNF90, ZNF207, XPNPEP3, ANAPC5,
CEP162, RNF170, COG6, PCLO, MAPKAPK2, ATF7IP2, SEC22A, NIPSNAP3A, TDRD3, C4orf46, SMARCAD1, CEP72, STAM2, RAD51B, SASS6, TMEM182, COMMD3, TSGA10, MLLT10, ANXA9, CEP290, UBE3D, CEP78, TMEM14A, UBA3,
PPIP5K2, VILL, POC5, STIM2, MTRF1, ZNF107, CRLF3, TARBP1, ABITRAM, TET1, ZNF544, TPD52, ZNF184, FBXO48, TDP1, TRUB1, SPATA7, VPS50, TBC1D31, COX15, MOSPD2, PUS7L, SAXO6, ERI2, SLC35A1,
HLTF, TMEM218, PUS10, PSTK, OMA1, LIN9, ERMP1, ZNF587, FBXL4, ANAPC4, FANCG, CCDC7, ATG10, REPS1, EFCAB11, RPP30, ALG10B, ARL6IP6, NVL, C9orf85, RFESD, METTL6, POFUT3, RMI1, ZNF273,
SNX24, NSUN3, HAUS5, CTPS2, METTL4, ZNF462, ZNF277, EFCAB7, HMGN2, R3HDM1, MTX2, COA1, C4orf33, PMS1, CEP83, DTWD2, HDAC10, KIF1C, ATG4C, ZNF236, ANAPC1, PHF6, C2CD5, NUP43, KNTC1,
N4BP2, ZNF91, SLC25A40, FRA10AC1, TMEM79, ARHGAP12, FKBP3, MCM9, VPS36, SDHAF4, H2BC18, SPICE1, ANKAR, CCDC191, SLC35B3, MAP3K1, SFXN1, C11orf58, WDR41, COMMD8, MRPL30, FAM149B1, FCSK, ZRANB3, KRT10-AS1,
HMGN1, ZMYND12, TSLIG3C, PGAP1, RFC3, ZNF737, HHAT, ZNF681, TBC1D8B, CCDC148, RAD18, ITFG2, SPAG16, PHF14, TTC5, DNMT3B, KIAA0825, FANCL, PRIM1, ZNF793, ZNF117, MKS1, TMEM232, C4orf36, NHLRC3,
DUS4L, PIGB, C11orf65, LYRM7, NEK1, ZNF443, TCHP, EXOC6B, ALDH5A1, TTC23L, IFT80, INTS2, MTA3, SPIN4, RCCD1, BLNK, ANKRD26, BCL7B, MICU2, DCK, ORC3, SLF1, FAM185A, PGAP2, ABHD10,
PHC2, RBL1, ELMOD2, NIPSNAP1, DCAF17, RMND1, LCORL
